YY1 (part 1 of 4)
Homo sapiens, Harmonizome dataset ENCODE Transcription Factor Targets

YY1 transcription factor. YY1 is a ubiquitously distributed transcription factor belonging to the GLI-Kruppel class of zinc finger proteins. The protein is involved in repressing and activating a diverse number of promoters. YY1 may direct histone deacetylases and histone acetyltransferases to a promoter in order to activate or repress the promoter, thus implicating histone modification in the function of YY1. [provided by RefSeq, Jul 2008] (NCBI Entrez Gene Database, 7528)

Link: http://www.ncbi.nlm.nih.gov/gene/7528
Set type: transcription factor
Association: target gene-transcription factor associations by binding of transcription factor near transcription start site of gene
Measurement: transcription factor DNA-binding by ChIP-seq

Genes (10910):
A1BG, A1BG-AS1, A2M, A2ML1, A4GALT, AAA1, AAAS, AACS, AADACL3, AADAT, AAGAB, AAK1, AAMDC, AAMP, AANAT, AAR2, AARD, AARS1, AARS2, AARSD1, AASDH, AASDHPPT, AASS, AATF, ABAT,
ABCA1, ABCA11P, ABCA12, ABCA15P, ABCA17P, ABCA2, ABCA3, ABCA5, ABCA6, ABCA7, ABCB10, ABCB4, ABCB6, ABCB7, ABCB8, ABCB9, ABCC1, ABCC10, ABCC11, ABCC13, ABCC2, ABCC3, ABCC4, ABCC5, ABCC6P2,
ABCC8, ABCD1, ABCD2, ABCD3, ABCD4, ABCE1, ABCF2, ABCF3, ABCG2, ABCG5, ABCG8, ABHD1, ABHD10, ABHD11, ABHD12, ABHD13, ABHD14A, ABHD14A-ACY1, ABHD14B, ABHD15, ABHD17A, ABHD17B, ABHD17C, ABHD18, ABHD2,
ABHD3, ABHD4, ABHD5, ABHD6, ABHD8, ABI1, ABI2, ABI3, ABITRAM, ABL1, ABL2, ABLIM2, ABLIM3, ABO, ABR, ABRACL, ABRAXAS1, ABRAXAS2, ABT1, ABTB1, ABTB2, ABTB3, ACAA1, ACAA2, ACACA,
ACAD10, ACAD11, ACAD8, ACAD9, ACADL, ACADM, ACADS, ACADSB, ACADVL, ACAP2, ACAP3, ACAT1, ACAT2, ACBD3, ACBD4, ACBD5, ACBD6, ACBD7, ACCS, ACD, ACE, ACER2, ACER3, ACHE, ACIN1,
ACKR1, ACKR3, ACLY, ACO1, ACO2, ACOT1, ACOT11, ACOT12, ACOT13, ACOT2, ACOT4, ACOT7, ACOT8, ACOT9, ACOX1, ACOX3, ACOXL, ACP1, ACP2, ACP5, ACP6, ACP7, ACRBP, ACSF2, ACSF3,
ACSL1, ACSL3, ACSL4, ACSL5, ACSL6, ACSM3, ACSM6, ACSS1, ACSS2, ACSS3, ACTA2, ACTB, ACTC1, ACTG1, ACTL10, ACTL6A, ACTL6B, ACTL9, ACTMAP, ACTN1, ACTN2, ACTN3, ACTN4, ACTR10, ACTR1A,
ACTR1B, ACTR2, ACTR3, ACTR3B, ACTR3C, ACTR5, ACTR6, ACTR8, ACTRT3, ACVR1, ACVR1B, ACVR1C, ACVR2A, ACVR2B, ACVRL1, ACY1, ACY3, ACYP1, ACYP2, ADA, ADAD2, ADAM10, ADAM11, ADAM12, ADAM15,
ADAM17, ADAM19, ADAM1A, ADAM22, ADAM23, ADAM28, ADAM33, ADAM3A, ADAM8, ADAM9, ADAMTS1, ADAMTS10, ADAMTS14, ADAMTS15, ADAMTS16, ADAMTS17, ADAMTS19, ADAMTS2, ADAMTS20, ADAMTS3, ADAMTS4, ADAMTS5, ADAMTS6, ADAMTS7, ADAMTS8,
ADAMTS9, ADAMTS9-AS2, ADAMTSL1, ADAMTSL2, ADAMTSL3, ADAMTSL4, ADAMTSL5, ADAP1, ADAP2, ADAR, ADARB1, ADARB2, ADAT1, ADAT2, ADAT3, ADCK1, ADCK2, ADCK5, ADCY1, ADCY10, ADCY2, ADCY3, ADCY4, ADCY5, ADCY6,
ADCY9, ADCYAP1, ADD1, ADD2, ADD3, ADGB, ADGRA1, ADGRA2, ADGRA3, ADGRB2, ADGRB3, ADGRD2, ADGRE2, ADGRE5, ADGRF1, ADGRF3, ADGRF4, ADGRG1, ADGRG3, ADGRG5, ADGRG6, ADGRL1, ADGRL2, ADGRL4, ADGRV1,
ADH5, ADHFE1, ADI1, ADIPOR1, ADIPOR2, ADIRF, ADISSP, ADK, ADM, ADM2, ADM5, ADNP, ADNP2, ADO, ADORA1, ADORA2A, ADORA2B, ADPGK, ADPRH, ADPRM, ADPRS, ADRA1A, ADRA1B, ADRA1D, ADRA2A,
ADRA2B, ADRA2C, ADRB1, ADRB2, ADRM1, ADSL, ADSS1, ADSS2, ADTRP, AEBP1, AEBP2, AEN, AFAP1, AFAP1-AS1, AFAP1L2, AFDN, AFDN-DT, AFF1, AFF3, AFF4, AFG1L, AFG3L1P, AFG3L2, AFMID, AFP,
AFTPH, AGA, AGAP1, AGAP11, AGAP2, AGAP3, AGBL2, AGBL3, AGBL4, AGBL5, AGFG1, AGFG2, AGGF1, AGK, AGL, AGMAT, AGO1, AGO2, AGO3, AGO4, AGPAT1, AGPAT2, AGPAT3, AGPAT4, AGPAT4-IT1,
AGPAT5, AGPS, AGRN, AGRP, AGT, AGTPBP1, AGTR1, AGTRAP, AGXT, AHCTF1, AHCY, AHCYL1, AHCYL2, AHDC1, AHI1, AHI1-DT, AHNAK, AHNAK2, AHR, AHSA1, AHSA2P, AHSG, AICDA, AIDA, AIF1L,
AIFM1, AIFM2, AIFM3, AIG1, AIM2, AIMP1, AIMP2, AIP, AIPL1, AIRIM, AJM1, AJUBA, AK1, AK2, AK3, AK4, AK5, AK7, AK8, AK9, AKAP1, AKAP10, AKAP11, AKAP12, AKAP13,
AKAP17A, AKAP5, AKAP7, AKAP8, AKAP8L, AKAP9, AKIP1, AKIRIN1, AKIRIN2, AKNA, AKR1A1, AKR1B1, AKR1B10, AKR1B15, AKR1C1, AKR1E2, AKR7A2, AKR7A2P1, AKT1, AKT1S1, AKT2, AKTIP, ALAD, ALAS1, ALCAM,
ALDH16A1, ALDH18A1, ALDH1A1, ALDH1A2, ALDH1A3, ALDH1B1, ALDH1L1, ALDH1L2, ALDH2, ALDH3A1, ALDH3A2, ALDH3B1, ALDH4A1, ALDH5A1, ALDH6A1, ALDH7A1, ALDH9A1, ALDOA, ALDOC, ALG1, ALG10, ALG10B, ALG11, ALG12, ALG13,
ALG14, ALG1L1P, ALG2, ALG3, ALG5, ALG6, ALG8, ALG9, ALK, ALKAL2, ALKBH1, ALKBH2, ALKBH3, ALKBH4, ALKBH5, ALKBH6, ALKBH7, ALKBH8, ALMS1, ALOX12, ALOX12P2, ALOX5, ALOXE3, ALPK3, ALPL,
ALS2, ALS2CL, ALX1, ALX4, ALYREF, AMACR, AMBP, AMD1, AMDHD1, AMDHD2, AMER1, AMER3, AMFR, AMH, AMIGO1, AMIGO2, AMIGO3, AMMECR1L, AMN, AMN1, AMOTL1, AMOTL2, AMPD2, AMPD3, AMPH,
AMT, AMZ1, AMZ2, AMZ2P1, ANAPC1, ANAPC10, ANAPC11, ANAPC13, ANAPC15, ANAPC16, ANAPC2, ANAPC4, ANAPC5, ANAPC7, ANG, ANGEL1, ANGEL2, ANGPT2, ANGPTL2, ANGPTL4, ANGPTL5, ANGPTL6, ANGPTL8, ANK1, ANK2,
ANK3, ANKAR, ANKEF1, ANKFY1, ANKH, ANKHD1, ANKHD1-EIF4EBP3, ANKIB1, ANKK1, ANKLE1, ANKLE2, ANKMY1, ANKMY2, ANKRA2, ANKRD1, ANKRD10, ANKRD11, ANKRD12, ANKRD13A, ANKRD13B, ANKRD13C, ANKRD13C-DT, ANKRD13D, ANKRD16, ANKRD17,
ANKRD18A, ANKRD18B, ANKRD18DP, ANKRD19P, ANKRD2, ANKRD20A2P, ANKRD20A3P, ANKRD20A4P, ANKRD20A5P, ANKRD22, ANKRD24, ANKRD26, ANKRD27, ANKRD28, ANKRD30BL, ANKRD31, ANKRD33, ANKRD33B, ANKRD34A, ANKRD34C, ANKRD36, ANKRD36B, ANKRD36BP2, ANKRD37, ANKRD39,
ANKRD40, ANKRD40CL, ANKRD42, ANKRD44, ANKRD45, ANKRD46, ANKRD49, ANKRD50, ANKRD52, ANKRD53, ANKRD54, ANKRD6, ANKRD63, ANKRD65, ANKRD9, ANKS1A, ANKS3, ANKS4B, ANKS6, ANKZF1, ANLN, ANO10, ANO2, ANO3, ANO5,
ANO6, ANO7, ANO8, ANO9, ANP32A, ANP32B, ANP32E, ANPEP, ANTKMT, ANTXR1, ANTXR2, ANTXRL, ANXA1, ANXA11, ANXA2, ANXA2P2, ANXA2R, ANXA3, ANXA4, ANXA5, ANXA6, ANXA7, ANXA9, AOPEP, AOX1,
AP1AR, AP1B1, AP1B1P1, AP1G1, AP1G2, AP1M1, AP1M2, AP1S1, AP1S2, AP1S3, AP2A1, AP2A2, AP2B1, AP2M1, AP2S1, AP3B1, AP3B2, AP3D1, AP3M1, AP3M2, AP3S1, AP3S2, AP4B1, AP4E1, AP4M1,
AP4S1, AP5M1, AP5S1, AP5Z1, APAF1, APBA1, APBA3, APBB1, APBB1IP, APBB2, APBB3, APC, APC2, APCDD1, APEH, APEX1, APEX2, APH1A, APH1B, API5, APIP, APLF, APLN, APLP1, APLP2,
APMAP, APOA1, APOA2, APOA5, APOB, APOBEC3B, APOBEC3C, APOBEC3D, APOBEC3F, APOBEC3G, APOBEC3H, APOBR, APOC1, APOC1P1, APOC2, APOC3, APOC4, APOC4-APOC2, APOD, APOE, APOH, APOL1, APOL2, APOL4, APOL6,
APOLD1, APOM, APOO, APOOL, APP, APPBP2, APPL1, APPL2, APRT, APTX, AQP10, AQP11, AQP3, AQP4-AS1, AQP5, AQP6, AQP7, AQP8, AQR, ARAF, ARAP1, ARAP2, ARAP3, ARB2A, ARB2BP,
ARC, ARCN1, AREL1, ARF1, ARF3, ARF4, ARF5, ARF6, ARFGAP1, ARFGAP2, ARFGAP3, ARFGEF1, ARFGEF2, ARFGEF3, ARFIP1, ARFIP2, ARFRP1, ARG2, ARGLU1, ARHGAP1, ARHGAP10, ARHGAP11A, ARHGAP11B, ARHGAP12, ARHGAP15,
ARHGAP17, ARHGAP18, ARHGAP19, ARHGAP19-SLIT1, ARHGAP21, ARHGAP22, ARHGAP23, ARHGAP24, ARHGAP25, ARHGAP26, ARHGAP27, ARHGAP27P1, ARHGAP29, ARHGAP30, ARHGAP31, ARHGAP33, ARHGAP4, ARHGAP42, ARHGAP44, ARHGAP45, ARHGAP5, ARHGAP5-AS1, ARHGAP8, ARHGDIA, ARHGDIB,
ARHGDIG, ARHGEF1, ARHGEF10, ARHGEF10L, ARHGEF11, ARHGEF12, ARHGEF16, ARHGEF17, ARHGEF18, ARHGEF19, ARHGEF2, ARHGEF25, ARHGEF26, ARHGEF26-AS1, ARHGEF28, ARHGEF3, ARHGEF37, ARHGEF39, ARHGEF40, ARHGEF7, ARHGEF9, ARID1A, ARID1B, ARID2, ARID3A,
ARID3B, ARID3C, ARID4A, ARID4B, ARID5A, ARID5B, ARIH1, ARIH2, ARIH2OS, ARK2N, ARL1, ARL10, ARL11, ARL13B, ARL14, ARL14EP, ARL15, ARL16, ARL17A, ARL2, ARL2-SNX15, ARL2BP, ARL3, ARL4A, ARL4C,
ARL4D, ARL5A, ARL5B, ARL5C, ARL6, ARL6IP1, ARL6IP4, ARL6IP5, ARL6IP6, ARL8A, ARL8B, ARL9, ARMC1, ARMC10, ARMC12, ARMC2, ARMC3, ARMC5, ARMC6, ARMC7, ARMC8, ARMC9, ARMCX1, ARMCX2, ARMCX3,
ARMCX4, ARMCX5, ARMCX5-GPRASP2, ARMCX6, ARMH1, ARMH3, ARMH4, ARNT, ARNT2, ARPC1A, ARPC1B, ARPC2, ARPC3, ARPC4, ARPC4-TTLL3, ARPC5, ARPC5L, ARPIN, ARPIN-AP3S2, ARPP19, ARRB1, ARRB2, ARRDC1, ARRDC1-AS1, ARRDC2,
ARRDC3, ARRDC4, ARSA, ARSB, ARSD, ARSG, ARSI, ARSJ, ARSK, ART1, ART4, ART5, ARTN, ARV1, ARVCF, ARX, AS3MT, ASAH1, ASAH2B, ASAP1, ASAP2, ASAP3, ASB1, ASB13, ASB16,
ASB16-AS1, ASB2, ASB3, ASB5, ASB6, ASB7, ASB8, ASB9, ASB9P1, ASCC1, ASCC2, ASCC3, ASCL1, ASCL2, ASCL3, ASCL4, ASF1A, ASF1B, ASGR1, ASGR2, ASH1L, ASH2L, ASIC1, ASIC2, ASIC4,
ASIC5, ASL, ASMTL-AS1, ASNS, ASNSD1, ASPDH, ASPH, ASPHD1, ASPHD2, ASPM, ASPNAT, ASPSCR1, ASRGL1, ASS1, ASTE1, ASTL, ASXL1, ASXL2, ASXL3, ATAD1, ATAD2, ATAD2B, ATAD3A, ATAD3B, ATAD5,
ATCAY, ATE1, ATF1, ATF2, ATF3, ATF4, ATF5, ATF6, ATF6B, ATF7, ATF7IP, ATF7IP2, ATG10, ATG101, ATG12, ATG13, ATG14, ATG16L1, ATG16L2, ATG2A, ATG2B, ATG3, ATG4A, ATG4B, ATG4C,
ATG4D, ATG5, ATG7, ATG9A, ATG9B, ATIC, ATL1, ATL2, ATL3, ATM, ATMIN, ATN1, ATOH1, ATOH7, ATOSA, ATOSB, ATOX1, ATP10D, ATP11A, ATP11B, ATP11C, ATP13A1, ATP13A2, ATP1A1, ATP1A1-AS1,
ATP1A3, ATP1B1, ATP1B2, ATP1B3, ATP2A1, ATP2A2, ATP2A3, ATP2B4, ATP2C2, ATP5F1A, ATP5F1B, ATP5F1C, ATP5F1D, ATP5F1E, ATP5IF1, ATP5MC1, ATP5MC2, ATP5MC3, ATP5ME, ATP5MF, ATP5MF-PTCD1, ATP5MG, ATP5MJ, ATP5PB, ATP5PD,
ATP5PF, ATP5PO, ATP6AP1, ATP6AP2, ATP6V0A1, ATP6V0A2, ATP6V0A4, ATP6V0B, ATP6V0C, ATP6V0CP3, ATP6V0D1, ATP6V0E1, ATP6V0E2, ATP6V1A, ATP6V1B2, ATP6V1C1, ATP6V1D, ATP6V1E1, ATP6V1F, ATP6V1G1, ATP6V1G2, ATP6V1H, ATP7A, ATP7B, ATP8A1,
ATP8A2, ATP8B1, ATP8B2, ATP8B3, ATP9A, ATP9B, ATPAF1, ATPAF2, ATPSCKMT, ATR, ATRAID, ATRIP, ATRN, ATRNL1, ATRX, ATXN1, ATXN10, ATXN1L, ATXN2, ATXN2L, ATXN3, ATXN7, ATXN7L1, ATXN7L2, ATXN7L3,
ATXN7L3B, AUH, AUNIP, AUP1, AURKA, AURKAIP1, AURKB, AURKC, AUTS2, AVEN, AVIL, AVL9, AVPI1, AVPR1A, AVPR2, AXDND1, AXIN1, AXIN2, AXL, AZGP1, AZI2, AZIN1, AZIN2, B2M, B3GALNT1,
B3GALNT2, B3GALT4, B3GALT5-AS1, B3GALT6, B3GAT2, B3GAT3, B3GLCT, B3GNT1, B3GNT2, B3GNT3, B3GNT4, B3GNT5, B3GNT7, B3GNT8, B3GNT9, B4GALNT1, B4GALNT3, B4GALNT4, B4GALT1, B4GALT2, B4GALT3, B4GALT4, B4GALT5, B4GALT6, B4GALT7,
B9D1, B9D2, BAALC, BAALC-AS2, BABAM1, BABAM2, BACC1, BACE1, BACE2, BACH1, BACH2, BAD, BAG1, BAG2, BAG3, BAG4, BAG5, BAGE, BAGE2, BAGE3, BAGE4, BAGE5, BAHCC1, BAHD1, BAIAP2,
BAIAP2L1, BAIAP3, BAK1, BAMBI, BANF1, BANK1, BANP, BAP1, BARD1, BARHL1, BARX2, BASP1, BASP1-AS1, BATF, BATF2, BATF3, BAX, BAZ1A, BAZ1B, BAZ2A, BAZ2B, BBC3, BBIP1, BBLN, BBOF1,
BBS1, BBS10, BBS12, BBS2, BBS4, BBS5, BBS7, BBS9, BBX, BCAM, BCAP29, BCAP31, BCAR1, BCAR3, BCAS2, BCAS3, BCAS4, BCAT1, BCAT2, BCCIP, BCDIN3D, BCKDHA, BCKDHB, BCKDK, BCL10,
BCL11A, BCL11B, BCL2, BCL2A1, BCL2L1, BCL2L10, BCL2L11, BCL2L12, BCL2L13, BCL2L2, BCL2L2-PABPN1, BCL3, BCL6, BCL6B, BCL7A, BCL7B, BCL7C, BCL9, BCL9L, BCLAF1, BCOR, BCR, BCRP2, BCS1L, BDH1,
BDH2, BDNF, BDNF-AS, BDP1, BECN1, BEND3, BEND5, BEND6, BEST1, BEST4, BET1, BET1L, BEX1, BEX2, BEX3, BEX4, BEX5, BFAR, BFSP1, BHLHA15, BHLHA9, BHLHE22, BHLHE40, BHLHE41, BHMT,
BHMT2, BICC1, BICD1, BICD2, BICDL1, BICDL2, BICDL3P, BICRA, BID, BIK, BIN1, BIN2, BIN3, BIRC2, BIRC3, BIRC5, BIRC6, BIRC7, BIVM, BKGD, BLCAP, BLK, BLM, BLMH, BLNK,
BLOC1S1, BLOC1S1-RDH5, BLOC1S2, BLOC1S3, BLOC1S4, BLOC1S5, BLOC1S5-TXNDC5, BLOC1S6, BLTP2, BLVRA, BLVRB, BLZF1, BMAL1, BMAL2, BMERB1, BMF, BMI1, BMP1, BMP2, BMP2K, BMP4, BMP7, BMP8A, BMP8B, BMPR1A,
BMPR1B, BMPR2, BMS1, BMS1P4, BNIP1, BNIP2, BNIP3, BNIP3L, BOC, BOD1, BOD1L1, BOK, BOK-AS1, BOLA1, BOLA2, BOLA2B, BOLA3, BOLA3-DT, BOLL, BOP1, BORA, BORCS5, BORCS6, BORCS7, BORCS7-ASMT,
BORCS8, BORCS8-MEF2B, BPGM, BPHL, BPIFB2, BPNT1, BPNT2, BPTF, BRAF, BRAP, BRAT1, BRCA1, BRCA2, BRCC3, BRD1, BRD10, BRD3, BRD3OS, BRD7, BRD8, BRD9, BRF1, BRF2, BRI3, BRI3BP,
BRINP2, BRINP3, BRIP1, BRIX1, BRK1, BRME1, BRMS1, BRMS1L, BROX, BRPF1, BRPF3, BRSK1, BRSK2, BRWD1, BRWD1-AS1, BRWD3, BSCL2, BSDC1, BSG, BSN, BSN-DT, BSND, BSPRY, BST1, BST2,
BSX, BTAF1, BTBD1, BTBD10, BTBD17, BTBD19, BTBD2, BTBD3, BTBD6, BTBD7, BTBD8, BTBD9, BTC, BTD, BTF3, BTF3L4, BTG1, BTG2, BTG3, BTG4, BTK, BTLA, BTN2A1, BTN3A1, BTN3A2,
BTRC, BUB1, BUB1B, BUB3, BUD13, BUD31, BYSL, BZW1, BZW2, C10orf105, C10orf67, C10orf71, C10orf88, C10orf95, C11orf21, C11orf24, C11ORF48, C11orf52, C11orf58, C11orf65, C11orf68, C11orf71, C11orf86, C11orf91, C11orf96,
C12orf42, C12orf43, C12orf56, C12orf57, C12orf60, C12orf75, C14orf119, C14orf132, C14orf39, C14orf93, C15orf40, C15orf61, C15orf62, C16orf46, C16orf54, C16orf86, C16orf95, C17orf100, C17orf107, C17orf58, C17orf75, C18ORF21, C18orf32, C18orf54, C19orf12,
C19orf25, C19orf33, C19orf44, C19orf47, C19orf48P, C19orf53, C19orf73, C19orf81, C1D, C1GALT1, C1GALT1C1, C1orf115, C1orf116, C1orf122, C1orf159, C1orf174, C1orf198, C1orf21, C1orf216, C1orf220, C1orf35, C1orf50, C1orf52, C1orf53, C1orf56,
C1orf74, C1orf87, C1orf94, C1QBP, C1QC, C1QL1, C1QL2, C1QL3, C1QL4, C1QTNF1, C1QTNF12, C1QTNF2, C1QTNF6, C1R, C1RL, C1RL-AS1, C1S, C20orf141, C20orf144, C20orf202, C20orf203, C20orf204, C20orf96, C21orf58, C21orf91,
C21orf91-OT1, C22orf23, C22orf39, C22orf42, C22orf46P, C2CD2, C2CD2L, C2CD3, C2CD4A, C2CD4C, C2CD4D, C2CD5, C2orf15, C2orf42, C2orf68, C2orf69, C2orf72, C2orf76, C3, C3orf18, C3orf36, C3orf38, C3orf52, C3orf62, C3orf70,
C3orf80, C4orf33, C4orf36, C4orf46, C5AR2, C5orf15, C5orf22, C5orf24, C5orf34, C5orf47, C5orf52, C5orf58, C5orf63, C6orf118, C6orf120, C6orf132, C6orf141, C6orf52, C6orf62, C6orf89, C7, C7orf25, C7orf57, C8G, C8orf33,
C8orf34, C8orf44, C8orf44-SGK3, C8orf58, C8orf76, C8orf82, C9orf152, C9orf163, C9orf40, C9orf43, C9orf50, C9orf72, C9orf78, C9orf85, CA1, CA10, CA11, CA12, CA13, CA14, CA2, CA5A, CA5B, CA5BP1, CA8,
CA9, CAAP1, CAB39, CAB39L, CABCOCO1, CABIN1, CABLES1, CABLES2, CABP1, CABYR, CACFD1, CACHD1, CACNA1A, CACNA1B, CACNA1D, CACNA1E, CACNA1G, CACNA1S, CACNA2D1, CACNA2D2, CACNA2D4, CACNB1, CACNB2, CACNB3, CACNB4,
CACNG1, CACNG3, CACNG4, CACNG6, CACNG7, CACNG8, CACTIN, CACTIN-AS1, CACUL1, CACYBP, CAD, CADM1, CADM2, CADM3, CADM4, CADPS, CADPS2, CAGE1, CAHM, CALB1, CALB2, CALCB, CALCOCO1, CALCOCO2, CALCRL,
CALD1, CALHM2, CALHM3, CALHM5, CALHM6, CALM1, CALM2, CALM3, CALML4, CALN1, CALR, CALR3, CALU, CAMK1, CAMK1D, CAMK2B, CAMK2D, CAMK2G, CAMK2N1, CAMK2N2, CAMK4, CAMKK1, CAMKK2, CAMKMT, CAMLG,
CAMSAP1, CAMSAP2, CAMSAP3, CAMTA1, CAMTA2, CAND1, CAND2, CANT1, CANX, CAP1, CAP2, CAPG, CAPN1, CAPN10, CAPN11, CAPN13, CAPN14, CAPN15, CAPN2, CAPN5, CAPN7, CAPNS1, CAPRIN1, CAPRIN2, CAPS,
CAPS2, CAPZA1, CAPZA2, CAPZB, CARD10, CARD11, CARD16, CARD19, CARD6, CARD8, CARD8-AS1, CARD9, CARF, CARHSP1, CARINH, CARM1, CARMIL1, CARMIL3, CARNMT1, CARS1, CARS2, CASC15, CASC2, CASC3, CASD1,
CASK, CASKIN1, CASKIN2, CASP10, CASP2, CASP3, CASP4, CASP6, CASP7, CASP8, CASP8AP2, CASP9, CASQ1, CASS4, CAST, CASTOR1, CASTOR2, CASTOR3P, CASZ1, CAT, CATIP, CATSPER2P1, CATSPER4, CATSPERD, CATSPERE,
CATSPERG, CAV1, CAV2, CAVIN1, CAVIN3, CBARP, CBFA2T2, CBFA2T3, CBFB, CBL, CBLB, CBLC, CBLL1, CBLN1, CBLN2, CBLN3, CBR1, CBR4, CBS, CBX1, CBX2, CBX3, CBX3P2, CBX4, CBX5,
CBX6, CBX7, CBX8, CBY1, CBY3, CC2D1A, CC2D1B, CC2D2A, CC2D2B, CCAR1, CCAR2, CCBE1, CCDC102A, CCDC102B, CCDC106, CCDC107, CCDC110, CCDC112, CCDC116, CCDC117, CCDC12, CCDC121, CCDC122, CCDC124, CCDC126,
CCDC127, CCDC13, CCDC134, CCDC136, CCDC137, CCDC138, CCDC14, CCDC142, CCDC144A, CCDC144BP, CCDC144CP, CCDC146, CCDC148, CCDC149, CCDC15, CCDC150, CCDC152, CCDC157, CCDC159, CCDC162P, CCDC163, CCDC167, CCDC169, CCDC169-SOHLH2, CCDC170,
CCDC171, CCDC172, CCDC174, CCDC175, CCDC177, CCDC178, CCDC18, CCDC180, CCDC181, CCDC183, CCDC184, CCDC186, CCDC190, CCDC191, CCDC22, CCDC24, CCDC25, CCDC28A, CCDC28B, CCDC32, CCDC34, CCDC38, CCDC39, CCDC40, CCDC42,
CCDC43, CCDC47, CCDC50, CCDC51, CCDC57, CCDC59, CCDC6, CCDC61, CCDC62, CCDC63, CCDC66, CCDC68, CCDC69, CCDC7, CCDC70, CCDC71, CCDC71L, CCDC73, CCDC74A, CCDC74B, CCDC77, CCDC78, CCDC8, CCDC80, CCDC82,
CCDC83, CCDC85A, CCDC85B, CCDC85C, CCDC86, CCDC87, CCDC88A, CCDC88B, CCDC88C, CCDC89, CCDC9, CCDC90B, CCDC92, CCDC93, CCDC97, CCDC9B, CCER1, CCKBR, CCL1, CCL15, CCL16, CCL2, CCL20, CCL22, CCL25,
CCL27, CCL3, CCL4, CCL5, CCM2, CCN1, CCN2, CCN3, CCNA1, CCNA2, CCNB1, CCNB1IP1, CCNB2, CCNC, CCND1, CCND2, CCND3, CCNDBP1, CCNE1, CCNE2, CCNF, CCNG1, CCNG2, CCNH, CCNI,
CCNI2, CCNJ, CCNJL, CCNK, CCNL1, CCNL2, CCNO, CCNP, CCNQ, CCNT1, CCNT2, CCNYL1, CCP110, CCPG1, CCR1, CCR10, CCR5, CCR6, CCR7, CCR9, CCRL2, CCS, CCSAP, CCSER1, CCSER2,
CCT2, CCT3, CCT4, CCT5, CCT6A, CCT6A2P, CCT6A3P, CCT6B, CCT7, CCT8, CCZ1, CCZ1B, CD109, CD14, CD151, CD160, CD164, CD19, CD1D, CD200, CD200R1, CD209, CD22, CD24, CD247,
CD27, CD274, CD276, CD28, CD2AP, CD2BP2, CD300A, CD300LB, CD300LG, CD302, CD320, CD33, CD37, CD38, CD3D, CD3E, CD3G, CD4, CD40, CD44, CD46, CD47, CD48, CD52, CD53,
CD55, CD58, CD59, CD6, CD63, CD68, CD69, CD7, CD70, CD72, CD74, CD79A, CD79B, CD80, CD81, CD82, CD83, CD84, CD86, CD8A, CD93, CD96, CD99L2, CD99P1, CDA,
CDADC1, CDAN1, CDC123, CDC14A, CDC14B, CDC16, CDC20, CDC20B, CDC23, CDC25A, CDC25B, CDC25C, CDC26, CDC27, CDC34, CDC37, CDC37L1, CDC40, CDC42, CDC42BPA, CDC42BPB, CDC42BPG, CDC42EP1, CDC42EP2, CDC42EP3,
CDC42EP4, CDC42SE1, CDC42SE2, CDC45, CDC5L, CDC6, CDC7, CDC73, CDCA2, CDCA3, CDCA4, CDCA5, CDCA7, CDCA7L, CDCA8, CDCP1, CDCP2, CDH1, CDH11, CDH13, CDH15, CDH17, CDH2, CDH22, CDH23,
CDH24, CDH3, CDH8, CDHR2, CDIN1, CDIP1, CDIPT, CDK1, CDK10, CDK11A, CDK11B, CDK12, CDK13, CDK14, CDK15, CDK16, CDK17, CDK18, CDK19, CDK2, CDK20, CDK2AP1, CDK2AP2, CDK3, CDK4,
CDK5, CDK5R1, CDK5R2, CDK5RAP1, CDK5RAP2, CDK5RAP3, CDK6, CDK7, CDK8, CDK9, CDKAL1, CDKL1, CDKL2, CDKL3, CDKL4, CDKL5, CDKN1A, CDKN1B, CDKN1C, CDKN2A, CDKN2A-AS1, CDKN2AIP, CDKN2B, CDKN2B-AS1, CDKN2C,
CDKN2D, CDKN3, CDNF, CDO1, CDON, CDPF1, CDR2, CDR2L, CDRT15P3, CDRT4, CDS1, CDS2, CDT1, CDV3, CDX2, CDYL2, CEACAM1, CEACAM3, CEACAM5, CEACAM6, CEACAM8, CEBPA, CEBPB, CEBPD, CEBPE,
CEBPG, CEBPZ, CECR3, CECR7, CELA3B, CELF1, CELF3, CELF4, CELF5, CELF6, CELSR1, CELSR2, CELSR3, CEMIP, CEMP1, CENATAC, CEND1, CENPA, CENPB, CENPBD1P, CENPC, CENPE, CENPF, CENPH, CENPK,
CENPL, CENPM, CENPN, CENPO, CENPP, CENPQ, CENPS, CENPS-CORT, CENPT, CENPU, CENPV, CENPW, CEP104, CEP112, CEP120, CEP126, CEP131, CEP135, CEP15, CEP152, CEP162, CEP164, CEP170, CEP170B, CEP19,
CEP192, CEP20, CEP250, CEP290, CEP295, CEP350, CEP41, CEP43, CEP44, CEP55, CEP57, CEP57L1, CEP63, CEP68, CEP70, CEP72, CEP76, CEP78, CEP83, CEP85, CEP85L, CEP89, CEP95, CEP97, CEPT1,
CER1, CERCAM, CERK, CERKL, CERS1, CERS2, CERS4, CERS5, CERS6, CERT1, CES2, CES3, CETN1, CETN2, CETN3, CETN4P, CFAP119, CFAP126, CFAP157, CFAP161, CFAP184, CFAP20, CFAP206, CFAP20DC, CFAP210,
CFAP221, CFAP263, CFAP276, CFAP298, CFAP299, CFAP300, CFAP36, CFAP410, CFAP418, CFAP43, CFAP44, CFAP45, CFAP46, CFAP52, CFAP53, CFAP57, CFAP58, CFAP61, CFAP65, CFAP68, CFAP69, CFAP70, CFAP74, CFAP77, CFAP90,
CFAP91, CFAP95, CFAP97, CFAP97D1, CFD, CFDP1, CFH, CFI, CFL1, CFL1P1, CFL2, CFLAR, CFLAR-AS1, CFP, CFTR, CGAS, CGB1, CGB2, CGB7, CGGBP1, CGN, CGNL1, CGREF1, CGRRF1, CHAC1,
CHAC2, CHAF1A, CHAF1B, CHAMP1, CHAT, CHCHD1, CHCHD10, CHCHD2, CHCHD3, CHCHD4, CHCHD5, CHCHD6, CHCHD7, CHCT1, CHD1, CHD1L, CHD2, CHD3, CHD4, CHD5, CHD6, CHD7, CHD8, CHD9, CHDH,
CHEK1, CHEK2, CHERP, CHFR, CHGA, CHGB, CHI3L2, CHIC1, CHIC2, CHKA, CHKB, CHKB-CPT1B, CHLSN, CHM, CHML, CHMP1A, CHMP1B, CHMP2A, CHMP2B, CHMP3, CHMP4A, CHMP4B, CHMP4C, CHMP5, CHMP6,
CHN1, CHN2, CHORDC1, CHP1, CHP2, CHPF, CHPF2, CHPT1, CHRAC1, CHRD, CHRFAM7A, CHRM1, CHRM2, CHRM3, CHRNA1, CHRNA2, CHRNA4, CHRNA5, CHRNA6, CHRNA7, CHRNA9, CHRNB1, CHRNB2, CHRNB4, CHRND,
CHRNE, CHST10, CHST11, CHST12, CHST13, CHST14, CHST15, CHST2, CHST3, CHST4, CHST6, CHST7, CHST9, CHSY1, CHSY3, CHTF18, CHTF8, CHTOP, CHUK, CHURC1, CHURC1-FNTB, CIAO1, CIAO2A, CIAO2B, CIAO3,
CIAPIN1, CIART, CIB1, CIB2, CIB4, CIBAR1, CIBAR1-DT, CIC, CIDEB, CIDECP1, CIITA, CILK1, CILP, CIMAP1B, CIMIP1, CIMIP2C, CIMIP5, CIMIP6, CINP, CIP2A, CIPC, CIRBP, CIRBP-AS1, CIROZ, CIRSR,
CISD1, CISD2, CISD3, CISH, CIT, CITED1, CITED2, CITED4, CIZ1, CKAP2, CKAP2L, CKAP4, CKAP5, CKB, CKLF, CKLF-CMTM1, CKMT2, CKS1B, CKS2, CLASP1, CLASP2, CLASRP, CLBA1, CLCA3P, CLCC1,
CLCF1, CLCN2, CLCN3, CLCN4, CLCN5, CLCN6, CLCN7, CLCNKB, CLDN1, CLDN11, CLDN12, CLDN15, CLDN16, CLDN19, CLDN23, CLDN3, CLDN4, CLDN6, CLDN7, CLDN9, CLDND1, CLDND2, CLEC11A, CLEC16A, CLEC17A,
CLEC2D, CLECL1, CLGN, CLHC1, CLIC3, CLIC4, CLIC6, CLINT1, CLIP1, CLIP2, CLIP3, CLIP4, CLK1, CLK2, CLK4, CLMB, CLMN, CLMP, CLN3, CLN5, CLN6, CLN8, CLNK, CLNS1A, CLOCK,
CLP1, CLPB, CLPP, CLPSL2, CLPTM1, CLPTM1L, CLPX, CLSPN, CLSTN1, CLSTN2, CLSTN3, CLTA, CLTB, CLTC, CLTCL1, CLU, CLUH, CLUHP3, CLUL1, CLVS1, CLVS2, CLYBL, CMAHP, CMAS, CMBL,
CMC1, CMC2, CMC4, CMIP, CMKLR1, CMPK1, CMPK2, CMSS1, CMTM3, CMTM4, CMTM6, CMTM7, CMTM8, CMTR1, CMTR2, CMYA5, CNBD2, CNBP, CNDP2, CNEP1R1, CNGA1, CNGA3, CNIH1, CNIH2, CNIH3,
CNIH4, CNKSR1, CNKSR3, CNMD, CNN1, CNN2, CNN3, CNNM1, CNNM2, CNNM3, CNNM4, CNOT1, CNOT10, CNOT11, CNOT2, CNOT3, CNOT4, CNOT6, CNOT6L, CNOT7, CNOT8, CNP, CNPPD1, CNPY1, CNPY2,
CNPY3, CNPY4, CNR1, CNR2, CNRIP1, CNST, CNTD1, CNTFR, CNTLN, CNTN1, CNTN4, CNTNAP1, CNTNAP2, CNTNAP3, CNTNAP3B, CNTROB, COA1, COA3, COA4, COA5, COA6, COA7, COA8, COASY, COBL,
COBLL1, COCH, COG1, COG2, COG3, COG4, COG5, COG6, COG7, COG8, COIL, COL12A1, COL13A1, COL14A1, COL15A1, COL16A1, COL18A1, COL18A1-AS1, COL19A1, COL1A1, COL1A2, COL20A1, COL21A1, COL22A1, COL25A1,
COL26A1, COL27A1, COL2A1, COL3A1, COL4A1, COL4A2, COL4A3, COL4A4, COL4A5, COL4A6, COL6A1, COL6A2, COL6A4P1, COL6A5, COL7A1, COL8A2, COL9A2, COL9A3, COLCA1, COLEC11, COLEC12, COLGALT1, COLGALT2, COMMD1, COMMD10,
COMMD2, COMMD3, COMMD3-BMI1, COMMD4, COMMD5, COMMD6, COMMD7, COMMD8, COMMD9, COMT, COMTD1, COPA, COPB1, COPB2, COPE, COPG1, COPG2, COPRS, COPS2, COPS3, COPS4, COPS5, COPS6, COPS7A, COPS7B,
COPS8, COPS9, COPZ1, COPZ2, COQ10A, COQ10B, COQ2, COQ3, COQ4, COQ5, COQ6, COQ7, COQ8A, COQ8B, COQ9, CORIN, CORO1A, CORO1B, CORO1C, CORO2A, CORO2B, CORO6, CORO7, CORO7-PAM16, COTL1,
COX10, COX11, COX14, COX15, COX16, COX17, COX18, COX19, COX20, COX4I1, COX5A, COX5B, COX6A1, COX6B1, COX6B2, COX6C, COX7A2, COX7A2L, COX7B, COX7C, COX8A, COXFA4, COXFA4L2, COXFA4L3, CP,
CPA1, CPA4, CPAP, CPD, CPE, CPEB1, CPEB2, CPEB3, CPEB4, CPED1, CPLANE1, CPLX1, CPLX2, CPLX3, CPN2, CPNE1, CPNE2, CPNE3, CPNE4, CPNE5, CPNE7, CPNE8, CPNE9, CPO, CPOX
